PMC7565446 F3
Homo sapiens, Enrichr library PFOCR Pathways 2023

Study: PMC7565446
Set type: genes read from a pathway figure of a published paper
Resource: https://pfocr.wikipathways.org/

Genes (47):
- PLCB4 (phospholipase C beta 4)
- ITPR2 (inositol 1,4,5-trisphosphate receptor type 2)
- DUOXA2 (dual oxidase maturation factor 2)
- ADCY9 (adenylate cyclase 9)
- TG (thyroglobulin)
- ATF6B (activating transcription factor 6 beta)
- CREB3L1 (cAMP responsive element binding protein 3 like 1)
- SLC26A4 (solute carrier family 26 member 4)
- PRKACB (protein kinase cAMP-activated catalytic subunit beta)
- TTR (transthyretin)
- TH (tyrosine hydroxylase)
- ASGR2 (asialoglycoprotein receptor 2)
- ALB (albumin)
- PRKACA (protein kinase cAMP-activated catalytic subunit alpha)
- TPO (thyroid peroxidase)
- GNAS (GNAS complex locus)
- ADCY7 (adenylate cyclase 7)
- TTF2 (transcription termination factor 2)
- ADCY6 (adenylate cyclase 6)
- LRP2 (LDL receptor related protein 2)
- GPX7 (glutathione peroxidase 7)
- GNAQ (G protein subunit alpha q)
- CANX (calnexin)
- CREB3 (cAMP responsive element binding protein 3)
- PRKCA (protein kinase C alpha)
- ATF4 (activating transcription factor 4)
- ITPR3 (inositol 1,4,5-trisphosphate receptor type 3)
- PLCB2 (phospholipase C beta 2)
- GPX6 (glutathione peroxidase 6)
- ADCY1 (adenylate cyclase 1)
- CREB3L2 (cAMP responsive element binding protein 3 like 2)
- IYD (iodotyrosine deiodinase)
- PLCB1 (phospholipase C beta 1)
- HSP90B1 (heat shock protein 90 beta family member 1)
- ADCY3 (adenylate cyclase 3)
- ATF2 (activating transcription factor 2)
- PRKCB (protein kinase C beta)
- ADCY4 (adenylate cyclase 4)
- GPX4 (glutathione peroxidase 4)
- GSR (glutathione-disulfide reductase)
- HSPA5 (heat shock protein family A (Hsp70) member 5)
- TSHB (thyroid stimulating hormone subunit beta)
- TSHR (thyroid stimulating hormone receptor)
- CREB1 (cAMP responsive element binding protein 1)
- DUOX2 (dual oxidase 2)
- CREB3L4 (cAMP responsive element binding protein 3 like 4)
- PDIA4 (protein disulfide isomerase family A member 4)
